intrahepatic cholestasis
Drosophila melanogaster, Alliance of Genome Resources disease annotations

A cholestasis characterized by impairment of the bile flow caused by obstruction located in liver.

Identifier: DOID:1852
Synonyms: intrahepatic bile duct obstruction; Intrahepatic Biliary Stases; Intrahepatic Biliary Stasis; intrahepatic cholestases; neonatal intrahepatic cholestasis
Parent terms: is a cholestasis; is a liver disease
Child terms with annotated genes: progressive familial intrahepatic cholestasis (14); intrahepatic cholestasis of pregnancy (6); benign recurrent intrahepatic cholestasis (2); congenital bile acid synthesis defect 4 (1); primary biliary cholangitis (76); Alagille syndrome (2)
Evidence codes: IEA electronic annotation

Associated genes (28):
- aralar1 (aralar1): implicated via orthology, IEA based on AGC1 (Sce)
- ATP8B (ATPase 8B): implicated via orthology, IEA based on ATP8B1 (Hsa); IEA based on Atp8b1 (Mmu)
- Balat (Beta-alanine transporter): marker via orthology, IEA based on Slc22a1 (Rno), Slc22a2 (Rno)
- CarT (Carcinine transporter): marker via orthology, IEA based on Slc22a1 (Rno), Slc22a2 (Rno)
- CG10226 (uncharacterized protein): implicated via orthology, IEA based on ABCB4 (Hsa), Abcb4 (Mmu)
- CG10486 (uncharacterized protein): marker via orthology, IEA based on Slc22a1 (Rno), Slc22a2 (Rno)
- CG14855 (uncharacterized protein): marker via orthology, IEA based on Slc22a1 (Rno)
- CG14856 (uncharacterized protein): marker via orthology, IEA based on Slc22a1 (Rno), Slc22a2 (Rno)
- CG14857 (uncharacterized protein): marker via orthology, IEA based on Slc22a1 (Rno), Slc22a2 (Rno)
- CG16727 (uncharacterized protein): marker via orthology, IEA based on Slc22a1 (Rno)
- CG17751 (uncharacterized protein): marker via orthology, IEA based on Slc22a1 (Rno), Slc22a2 (Rno)
- CG17752 (uncharacterized protein): marker via orthology, IEA based on Slc22a1 (Rno), Slc22a2 (Rno)
- CG42269 (uncharacterized protein): marker via orthology, IEA based on Slc22a1 (Rno)
- CG5592 (uncharacterized protein): marker via orthology, IEA based on Slc22a1 (Rno), Slc22a2 (Rno)
- CG6126 (uncharacterized protein): marker via orthology, IEA based on Slc22a1 (Rno), Slc22a2 (Rno)
- CG6231 (uncharacterized protein): marker via orthology, IEA based on Slc22a1 (Rno), Slc22a2 (Rno)
- CG7084 (uncharacterized protein): marker via orthology, IEA based on Slc22a1 (Rno), Slc22a2 (Rno)
- CG7333 (uncharacterized protein): marker via orthology, IEA based on Slc22a2 (Rno)
- CG7342 (uncharacterized protein): marker via orthology, IEA based on Slc22a1 (Rno), Slc22a2 (Rno)
- CG7724 (uncharacterized protein): implicated via orthology, IEA based on HSD3B7 (Hsa)
- CG8654 (uncharacterized protein): marker via orthology, IEA based on Slc22a1 (Rno)
- GC1 (Glutamate Carrier 1): implicated via orthology, IEA based on AGC1 (Sce)
- GC2 (Glutamate Carrier 2): implicated via orthology, IEA based on AGC1 (Sce)
- Mdr49 (Multi drug resistance 49): implicated via orthology, IEA based on ABCB4 (Hsa), Abcb4 (Mmu)
- Mdr50 (Multi drug resistance 50): implicated via orthology, IEA based on ABCB11 (Hsa); IEA based on ABCB4 (Hsa), Abcb4 (Mmu)
- Mdr65 (Multi drug resistance 65): implicated via orthology, IEA based on ABCB4 (Hsa), Abcb4 (Mmu)
- Orct (Organic cation transporter): marker via orthology, IEA based on Slc22a1 (Rno), Slc22a2 (Rno)
- Orct2 (Organic cation transporter 2): marker via orthology, IEA based on Slc22a1 (Rno), Slc22a2 (Rno)

Further genes annotated to more specific terms (85):
- Acer (Angiotensin-converting enzyme-related)
- Alp1 (Alkaline phosphatase 1)
- Alp10 (Alkaline phosphatase 10)
- Alp11 (Alkaline phosphatase 11)
- Alp12 (Alkaline phosphatase 12)
- Alp2 (Alkaline phosphatase 2)
- Alp4 (Alkaline phosphatase 4)
- Alp5 (Alkaline phosphatase 5)
- Alp6 (Alkaline phosphatase 6)
- Alp7 (Alkaline phosphatase 7)
- Alp8 (Alkaline phosphatase 8)
- Alp9 (Alkaline phosphatase 9)
- Amacr (Alpha-methylacyl-CoA racemase)
- Ance (Angiotensin converting enzyme)
- Ance-3 (Ance-3)
- cag (cag)
- CAH1 (Carbonic anhydrase 1)
- CAH3 (Carbonic anhydrase 3)
- Ccn (Ccn)
- CG10104 (uncharacterized protein)
- CG15602 (uncharacterized protein)
- CG17134 (uncharacterized protein)
- CG33298 (uncharacterized protein)
- CG5863 (uncharacterized protein)
- CG6836 (uncharacterized protein)
- Dg (Dystroglycan)
- didum (dilute class unconventional myosin)
- Dif (Dorsal-related immunity factor)
- dl (dorsal)
- Drip (drip)
- ebd2 (earthbound 2)
- ec (echinus)
- Eglp1 (Entomoglyceroporin 1)
- Eglp2 (Entomoglyceroporin 2)
- Eglp3 (Entomoglyceroporin 3)
- Eglp4 (Entomoglyceroporin 4)
- FoxP (Forkhead box P)
- HDAC3 (Histone deacetylase 3)
- Hml (Hemolectin)
- Ho (Heme oxygenase)
- hop (hopscotch)
- Hr96 (Hormone receptor-like in 96)
- Klp54D (Kinesin-like protein at 54D)
- l(3)72Dn (lethal (3) 72Dn)
- LBR (Lamin B receptor)
- Moe (Moesin)
- MRP (Multidrug-Resistance like Protein 1)
- N (Notch)
- nec (necrotic)
- Nos (Nitric oxide synthase)
- Nup62 (Nucleoporin 62kD)
- Oatp33Ea (Organic anion transporting polypeptide 33Ea)
- Oatp58Da (Organic anion transporting polypeptide 58Da)
- Oatp58Db (Organic anion transporting polypeptide 58Db)
- Oatp58Dc (Organic anion transporting polypeptide 58Dc)
- Oatp74D (Organic anion transporting polypeptide 74D)
- orb (oo18 RNA-binding protein)
- orb2 (orb2)
- Pde11 (Phosphodiesterase 11)
- phu (phurba tashi)
- Pu (Punch)
- pyd (polychaetoid)
- Regnase-1 (Regnase 1)
- Rho1 (Rho1)
- Rok (Rho kinase)
- S6k (Ribosomal protein S6 kinase)
- Sema2a (Semaphorin 2a)
- Ser (Serrate)
- Sod2 (Superoxide dismutase 2 (Mn))
- Spn27A (Serpin 27A)
- Spn28B (Serpin 28B)
- Spn28Da (Serpin 28Da)
- Spn28F (Serpin 28F)
- Spn31A (Serpin 31A)
- Spn38F (Serpin 38F)
- Spn42Dc (Serpin 42Dc)
- Spn42Dd (Serpin 42Dd)
- Spn43Aa (Serpin 43Aa)
- Spn47C (Serpin 47C)
- Spn53F (Serpin 53F)
- Spn55B (Serpin 55B)
- Spn88Ea (Serpin 88Ea)
- Spn88Eb (Serpin 88Eb)
- srl (spargel)
- Vps33B (Vacuolar protein sorting 33B)
